nephronophthisis 4
Mus musculus, Rat Genome Database disease ontology annotations

A nephronophthisis that has material basis in mutation in the NPHP4 gene on chromosome 1p36.31.

Identifier: DOID:0111115
Synonyms: juvenile nephronophthisis 4; NPHP4
Parent terms: is a nephronophthisis
Evidence codes: IAGP association of genotype and phenotype; ISO sequence orthology

Genes annotated directly (1):
- Nphp4 (nephronophthisis 4 (juvenile) homolog (human)): IAGP from MouseDO; ISO from CTD; ISO from OMIM; 4 more
